Organism: Saccharomyces cerevisiae S288C
Source: Gene Ontology annotations
Aspect: biological process
Evidence codes: IBA biological aspect of ancestor; IMP mutant phenotype

Genes annotated directly (2):
- YDC1 (alkaline dihydroceramidase): involved in, IMP PMID:10900202; IBA
- YPC1 (phytoceramidase): involved in, IMP PMID:10702247; IBA

GO term: ceramide catabolic process
The chemical reactions and pathways resulting in the breakdown of ceramides, any N-acetylated sphingoid.
Identifier: GO:0046514
Synonyms: ceramide breakdown; ceramide catabolism; ceramide degradation
Parent terms: is a ceramide metabolic process; is a sphingolipid catabolic process
